larval posterior commissure
Drosophila melanogaster, Alliance of Genome Resources curated wild-type expression

Most posterior of the two main commissures found in each neuromere (absent from A9) of the larval ventral nerve cord and gnathal ganglion (Landgraf et al., 2003; Birkholz et al., 2015; Rickert et al., 2018). In some segments, at some stages these can be further divided into multiple components along the dorsal-ventral axis (Truman et al., 2004; Birkholz et al., 2015; Hartenstein et al., 2018).

Identifier: FBbt:00001120
Synonyms: embryonic/larval posterior commissure
Parent terms: is a symmetrical commissure; part of larval central nervous system

Genes expressed here (13):
- bif (bifocal): (embryonic stage 16, immunohistochemistry) PMID:9271427; (embryonic stage 14, immunohistochemistry) PMID:9271427; 2 more
- CadN (Cadherin-N): (embryonic stage, immunohistochemistry) PMID:9247265
- Con (Connectin): (embryonic stage, immunohistochemistry) PMID:1505024
- dlg1 (discs large 1): (embryonic stage 17, immunohistochemistry) PMID:18501681; (embryonic stage 14, immunohistochemistry) PMID:18501681; 3 more
- esn (espinas): (embryonic stage 16, immunohistochemistry) PMID:21937715
- Fas1 (Fasciclin 1): (embryonic stage 15, immunohistochemistry) PMID:3370670; (embryonic stage 16, immunohistochemistry) PMID:3370670; 1 more
- otk (off-track): (embryonic stage 17, immunohistochemistry) PMID:1371458
- Pak (p21-activated kinase): (embryonic stage 17, immunohistochemistry) PMID:8628256; (embryonic stage 13, immunohistochemistry) PMID:8628256; 5 more
- Ptp99A (Protein tyrosine phosphatase 99A): (embryonic stage 13, immunohistochemistry) PMID:1662390; (embryonic stage 14, immunohistochemistry) PMID:1662390; 3 more
- Sdc (Syndecan): (embryonic stage 16, immunohistochemistry) PMID:8159748
- sli (slit): (embryonic stage 16, immunohistochemistry) PMID:17565966
- Ten-m (Tenascin major): (embryonic stage 12, immunohistochemistry) PMID:8070401; (embryonic stage 14, immunohistochemistry) PMID:8070401; 2 more
- Wnt5 (Wnt oncogene analog 5): (embryonic stage 14, immunohistochemistry) PMID:15282154; (embryonic stage, RNA in situ) PMID:18539923; 3 more
